Relations of Homo sapiens STING1 in curated interaction databases, through Pathway Commons

STING1 interacts with ABCC1 (IntAct/BioGRID) [PMID 21903422]; ABHD11 (BioGRID) [PMID 33961781]; ACSL3 (IntAct/BioGRID) [PMID 21903422]; ACSL4 (IntAct) [PMID 22911572]; AGPAT2 (IntAct) [PMID 29251827]; AUP1 (IntAct) [PMID 29251827]; AXIN1 (BioGRID) [PMID 35281267]; C9orf72 (IntAct) [PMID 27103069]; CCDC47 (IntAct/BioGRID) [PMID 21903422]; CCDC50 (BioGRID) [PMID 32612200]; CD40 (BioGRID) [PMID 27716849]; CGAS (BioGRID) [PMID 27764250]; CLPP (BioGRID) [PMID 33961781]; CLPTM1L (IntAct/BioGRID) [PMID 21903422]; CMTM5 (IntAct/BioGRID) [PMID 32296183]; CNNM3 (IntAct/BioGRID) [PMID 21903422]; COPA (BioGRID) [PMID 32725128]; CYLD (BioGRID) [PMID 30388174]; DAPK3 (BioGRID) [PMID 33767426]; DDAH1 (BioGRID) [PMID 33961781]; DDOST (IntAct/BioGRID) [PMID 21903422]; DDX54 (IntAct) [PMID 29251827]; DERL1 (BioGRID) [PMID 34079125]; DNMT1 (IntAct) [PMID 29251827]; EIF2B2 (IntAct) [PMID 29251827].
STING1 interacts with EXOSC5 (IntAct) [PMID 29251827]; FAF2 (BioGRID) [PMID 29899553]; FKBP15 (BioGRID) [PMID 33961781]; GLMN (IntAct/BioGRID) [PMID 21903422]; GRIPAP1 (IntAct) [PMID 29251827]; H2BC21 (BioGRID) [PMID 27764250]; HARS2 (BioGRID) [PMID 33961781]; HM13 (IntAct/BioGRID) [PMID 21903422]; HRG (IntAct) [PMID 29251827]; HSD17B11 (BioGRID) [PMID 34079125]; HSD3B7 (BioGRID) [PMID 34079125]; IFI16 (IntAct/BioGRID) [PMID 20890285, 26121674, 27764250, 30193098, 31665637]; IFIT1 (IntAct/DIP) [PMID 19416887]; IFIT2 (IntAct/DIP) [PMID 19416887]; IKBKB (BioGRID) [PMID 33723219]; IKBKE (IntAct/DIP/BioGRID) [PMID 19433799, 22312431, 28346439]; IL1B (IntAct) [PMID 29251827]; INTS1 (IntAct) [PMID 29251827]; INTS2 (IntAct) [PMID 29251827]; INTS4 (IntAct) [PMID 29251827]; INTS7 (IntAct) [PMID 29251827]; IRAK1 (IntAct/BioGRID) [PMID 21903422]; IRF3 (IntAct/BioGRID) [PMID 23746807, 24622840, 25636800, 30018345, 33086059]; LEPROTL1 (IntAct/BioGRID) [PMID 32296183]; LMO7 (BioGRID) [PMID 33767426].
STING1 interacts with LTN1 (IntAct/BioGRID) [PMID 21903422]; MAP3K14 (BioGRID) [PMID 30018345]; MARCHF1 (BioGRID) [PMID 32606244]; MAVS (IntAct/DIP/BioGRID) [PMID 18724357, 19416887, 20080758, 22000020, 22312431, 22908223 and 3 more]; MBOAT7 (IntAct/BioGRID) [PMID 21903422]; MITD1 (IntAct) [PMID 29251827]; MPI (BioGRID) [PMID 33961781]; MUL1 (BioGRID) [PMID 28763789]; MYO6 (IntAct) [PMID 29251827]; MYSM1 (BioGRID) [PMID 33086059]; NECTIN4 (IntAct/BioGRID) [PMID 28514442]; NPC1 (IntAct/BioGRID) [PMID 21903422]; OTUD5 (BioGRID) [PMID 32879469]; OTULINL (BioGRID) [PMID 31056421]; PAN2 (BioGRID) [PMID 27801882]; PLLP (IntAct/BioGRID) [PMID 32296183]; PRCC (IntAct) [PMID 29251827]; PRKACG (BioGRID) [PMID 33961781]; PRKD2 (IntAct) [PMID 29251827]; PTPN1 (IntAct) [PMID 29251827]; PTPN14 (IntAct) [PMID 26405230]; RAPH1 (IntAct) [PMID 29251827]; RBM45 (IntAct) [PMID 29251827]; REC8 (BioGRID) [PMID 35107381]; REEP6 (IntAct/BioGRID) [PMID 32296183].
STING1 interacts with RHBDD1 (BioGRID) [PMID 31177093]; RIGI (IntAct/DIP/BioGRID) [PMID 18724357, 20080758, 22312431]; RNF115 (BioGRID) [PMID 33139700]; RNF26 (BioGRID) [PMID 25254379, 35281267]; RNF5 (BioGRID) [PMID 19285439, 35107381, 35281267]; RPN1 (BioGRID) [PMID 32788342, 34079125]; RPS27A (DIP) [PMID 19433799]; SAE1 (IntAct) [PMID 29251827]; SEC61A1 (IntAct/BioGRID) [PMID 21903422]; SEC61B (IntAct/DIP/BioGRID) [PMID 18724357, 34079125]; SEPTIN9 (BioGRID) [PMID 30975701]; SGPL1 (IntAct/BioGRID) [PMID 21903422]; SKP1 (IntAct) [PMID 29251827]; SLC16A7 (IntAct) [PMID 29251827]; SLC39A14 (IntAct/BioGRID) [PMID 21903422]; SMCHD1 (BioGRID) [PMID 33961781]; SMIM1 (IntAct/BioGRID) [PMID 32296183]; SSR1 (IntAct) [PMID 29251827]; SSR2 (IntAct/DIP) [PMID 18724357]; STAT3 (IntAct) [PMID 29251827]; STAT6 (IntAct) [PMID 22000020]; STT3A (IntAct/BioGRID) [PMID 21903422]; STT3B (IntAct/BioGRID) [PMID 21903422]; STX5 (IntAct/BioGRID) [PMID 32296183]; SURF4 (IntAct/BioGRID) [PMID 21903422, 29251827].
STING1 interacts with TBK1 (IntAct/DIP/BioGRID) [PMID 18724357, 19416887, 19433799, 21074459, 21903422, 22745133 and 15 more]; TECR (IntAct/BioGRID) [PMID 32296183]; TKFC (BioGRID) [PMID 33961781]; TMEM100 (IntAct/BioGRID) [PMID 32296183]; TMEM259 (IntAct/BioGRID) [PMID 21903422]; TMT1A (BioGRID) [PMID 34079125]; TOMM70 (IntAct/BioGRID) [PMID 20628368, 33913550]; TP53 (BioGRID) [PMID 30193098]; TPR (IntAct) [PMID 29251827]; TRAF2 (BioGRID) [PMID 27716849]; TRAF3 (DIP/BioGRID) [PMID 20080758, 24622840, 27716849]; TRAF6 (DIP/BioGRID) [PMID 20080758, 30193098]; TRIM32 (BioGRID) [PMID 22745133, 35281267]; TRIM56 (BioGRID) [PMID 21074459, 35281267]; TSPAN6 (BioGRID) [PMID 22908223]; UBA52 (DIP) [PMID 19433799]; UBB (IntAct/DIP) [PMID 19433799, 24622840]; UBC (IntAct/DIP) [PMID 19433799]; UBR3 (BioGRID) [PMID 33961781]; USP13 (BioGRID) [PMID 27801882]; USP18 (BioGRID) [PMID 27801882]; USP2 (BioGRID) [PMID 27801882]; USP20 (BioGRID) [PMID 27801882, 30814308]; USP22 (BioGRID) [PMID 27801882]; USP3 (BioGRID) [PMID 27801882].
STING1 interacts with USP35 (BioGRID) [PMID 27801882, 32678307, 36357379]; USP49 (BioGRID) [PMID 27801882, 30943264]; USP50 (BioGRID) [PMID 27801882]; VAC14 (IntAct) [PMID 29251827]; YIPF2 (IntAct/BioGRID) [PMID 32296183]; YIPF5 (IntAct/BioGRID) [PMID 21903422]; ZNF16 (IntAct) [PMID 21874239]; ZNF780B (IntAct) [PMID 29251827]; ZSWIM8 (IntAct) [PMID 29251827].
STING1 is affected by 2'-3'-cGAMP (IntAct) [PMID 14681455].
STING1 is in a complex with AMFR (CORUM) [PMID 25526307]; INSIG1 (CORUM) [PMID 25526307]; TBK1 (IntAct/CORUM) [PMID 14681455, 24622840, 29547894]; TRAF3 (IntAct) [PMID 14681455, 24622840].